Organism: Drosophila melanogaster
Source: Gene Ontology annotations
Aspect: cellular component
Evidence codes: IEA electronic annotation

Genes annotated directly (1):
- mRpS16: part of, IEA

Further genes annotated to more specific terms (172):
bonsai CG4882 CG6094 CRIF mRpL1 mRpL10 mRpL11 mRpL12 mRpL13 mRpL14 mRpL15 mRpL16 mRpL17 mRpL18 mRpL19 mRpL2 mRpL20 mRpL21 mRpL22 mRpL23 mRpL24 mRpL27 mRpL28 mRpL3 mRpL30
mRpL32 mRpL33 mRpL34 mRpL35 mRpL36 mRpL37 mRpL38 mRpL39 mRpL4 mRpL40 mRpL41 mRpL42 mRpL43 mRpL44 mRpL45 mRpL46 mRpL47 mRpL48 mRpL49 mRpL50 mRpL51 mRpL52 mRpL53 mRpL54 mRpL55
mRpL9 mRpS10 mRpS11 mRpS14 mRpS17 mRpS18A mRpS18B mRpS18C mRpS2 mRpS21 mRpS22 mRpS23 mRpS24 mRpS25 mRpS26 mRpS28 mRpS29 mRpS30 mRpS31 mRpS33 mRpS34 mRpS35 mRpS5 mRpS6 mRpS7
mRpS9 mt:lrRNA mt:srRNA RpL10 RpL10Aa RpL10Ab RpL11 RpL12 RpL13 RpL13A RpL14 RpL15 RpL17 RpL18 RpL18A RpL19 RpL21 RpL22 RpL22-like RpL23 RpL23A RpL24 RpL24-like RpL26 RpL27
RpL27A RpL28 RpL29 RpL3 RpL30 RpL31 RpL32 RpL34a RpL34b RpL35 RpL35A RpL36 RpL36A RpL37-1 RpL37-2 RpL37A RpL38 RpL39 RpL4 RpL40 RpL41 RpL5 RpL6 RpL7 RpL7-like
RpL7A RpL8 RpL9 RpLP0 RpLP0-like RpLP1 RpLP2 RpS10a RpS10b RpS11 RpS12 RpS13 RpS14a RpS14b RpS15 RpS15Aa RpS15Ab RpS16 RpS17 RpS18 RpS19a RpS19b RpS2 RpS20 RpS21
RpS23 RpS24 RpS25 RpS26 RpS27 RpS27A RpS28-like RpS28a RpS28b RpS29 RpS3 RpS30 RpS3A RpS4 RpS5a RpS5b RpS6 RpS7 RpS8 RpS9 sta tko

GO term: ribosomal subunit
Either of the two subunits of a ribosome: the ribosomal large subunit or the ribosomal small subunit.
Identifier: GO:0044391
Parent terms: is a ribonucleoprotein complex; part of ribosome
Child terms with annotated genes: large ribosomal subunit (106); small ribosomal subunit (69)
